monoatomic cation channel activity (GO:0005261)
Homo sapiens, miEAA, GO Annotations indirect mature

microRNAs (363):
hsa-miR-297, hsa-miR-326, hsa-miR-548t-3p, hsa-miR-4301, hsa-miR-4300, hsa-miR-3194-5p, hsa-miR-5087, hsa-miR-4691-5p, hsa-miR-4753-3p, hsa-miR-4433b-5p, hsa-miR-6721-5p, hsa-miR-1827, hsa-miR-8067, hsa-miR-1224-3p, hsa-miR-6877-3p, hsa-miR-122-5p, hsa-miR-4999-5p, hsa-miR-548a-5p, hsa-miR-6841-5p, hsa-miR-130b-5p, hsa-miR-450b-3p, hsa-miR-6511a-5p, hsa-miR-20a-5p, hsa-miR-371b-5p, hsa-miR-455-5p,
hsa-miR-1247-3p, hsa-miR-4447, hsa-miR-4801, hsa-miR-7111-5p, hsa-miR-215-5p, hsa-miR-522-5p, hsa-miR-324-5p, hsa-miR-6836-5p, hsa-miR-5691, hsa-miR-514b-3p, hsa-miR-329-3p, hsa-miR-5580-3p, hsa-miR-383-3p, hsa-miR-2276-5p, hsa-miR-548b-5p, hsa-miR-3681-3p, hsa-miR-548h-5p, hsa-miR-6508-5p, hsa-miR-1277-5p, hsa-miR-3934-5p, hsa-miR-4713-3p, hsa-miR-190a-3p, hsa-miR-548as-5p, hsa-miR-892c-3p, hsa-miR-548i,
hsa-miR-5192, hsa-miR-8084, hsa-miR-3924, hsa-miR-330-5p, hsa-miR-3606-5p, hsa-miR-489-3p, hsa-miR-4650-3p, hsa-miR-3156-3p, hsa-miR-377-5p, hsa-miR-6728-5p, hsa-miR-452-5p, hsa-miR-6792-3p, hsa-miR-548aa, hsa-miR-4731-3p, hsa-miR-4511, hsa-miR-548ap-5p, hsa-miR-3914, hsa-miR-548am-5p, hsa-miR-8485, hsa-miR-4787-5p, hsa-miR-3127-5p, hsa-miR-6870-5p, hsa-miR-3133, hsa-miR-6769b-3p, hsa-miR-26a-5p,
hsa-miR-1909-3p, hsa-miR-548au-5p, hsa-miR-888-3p, hsa-miR-548aq-5p, hsa-miR-6516-5p, hsa-miR-138-2-3p, hsa-miR-6506-5p, hsa-miR-5688, hsa-miR-4279, hsa-miR-4665-5p, hsa-miR-548bb-5p, hsa-miR-4287, hsa-miR-4789-3p, hsa-miR-5698, hsa-miR-24-3p, hsa-miR-6513-5p, hsa-miR-4646-5p, hsa-miR-574-5p, hsa-miR-26b-5p, hsa-miR-4284, hsa-miR-6124, hsa-miR-6726-5p, hsa-miR-5088-5p, hsa-miR-34a-5p, hsa-miR-6827-5p,
hsa-miR-7974, hsa-miR-4257, hsa-miR-142-3p, hsa-miR-7107-5p, hsa-miR-484, hsa-miR-6789-5p, hsa-miR-3529-5p, hsa-miR-6867-3p, hsa-miR-3136-5p, hsa-miR-4451, hsa-miR-8068, hsa-miR-3122, hsa-miR-8062, hsa-miR-6778-3p, hsa-miR-6777-3p, hsa-miR-4439, hsa-miR-4467, hsa-miR-200b-3p, hsa-miR-337-3p, hsa-miR-7111-3p, hsa-miR-3674, hsa-miR-7110-3p, hsa-miR-3186-3p, hsa-miR-3665, hsa-miR-4314,
hsa-miR-1238-3p, hsa-miR-4777-5p, hsa-miR-1910-3p, hsa-miR-4748, hsa-miR-943, hsa-miR-519c-5p, hsa-miR-877-3p, hsa-miR-2467-3p, hsa-miR-5092, hsa-miR-34c-5p, hsa-miR-920, hsa-miR-6730-3p, hsa-miR-451a, hsa-miR-4524b-3p, hsa-miR-6892-3p, hsa-miR-548ar-5p, hsa-miR-6867-5p, hsa-miR-495-5p, hsa-miR-889-5p, hsa-miR-520c-5p, hsa-miR-8065, hsa-miR-3120-5p, hsa-miR-5693, hsa-miR-6074, hsa-miR-4722-5p,
hsa-miR-6868-5p, hsa-miR-4742-3p, hsa-miR-616-5p, hsa-miR-559, hsa-miR-6780a-3p, hsa-miR-92b-5p, hsa-miR-4723-5p, hsa-miR-4761-5p, hsa-miR-6832-5p, hsa-miR-3675-3p, hsa-miR-3183, hsa-miR-6881-3p, hsa-miR-4278, hsa-miR-548c-3p, hsa-miR-93-5p, hsa-miR-519b-5p, hsa-miR-638, hsa-miR-504-5p, hsa-miR-204-5p, hsa-miR-518e-5p, hsa-miR-548j-5p, hsa-miR-3191-3p, hsa-miR-4472, hsa-miR-567, hsa-miR-519a-5p,
hsa-miR-6888-3p, hsa-miR-548y, hsa-miR-216a-3p, hsa-miR-379-5p, hsa-miR-940, hsa-miR-3163, hsa-miR-671-5p, hsa-miR-197-3p, hsa-miR-2277-3p, hsa-miR-4256, hsa-miR-338-5p, hsa-miR-128-3p, hsa-miR-548ak, hsa-miR-223-5p, hsa-miR-548ay-5p, hsa-miR-1324, hsa-miR-760, hsa-miR-202-5p, hsa-miR-548d-5p, hsa-miR-5011-5p, hsa-miR-885-3p, hsa-miR-486-3p, hsa-miR-619-5p, hsa-miR-6801-5p, hsa-miR-192-5p,
hsa-miR-455-3p, hsa-miR-6873-3p, hsa-miR-223-3p, hsa-miR-6820-5p, hsa-miR-523-5p, hsa-miR-4767, hsa-miR-7977, hsa-miR-3913-5p, hsa-miR-603, hsa-miR-4688, hsa-miR-4786-3p, hsa-miR-6735-5p, hsa-miR-5089-5p, hsa-miR-17-5p, hsa-miR-4444, hsa-miR-3192-5p, hsa-miR-6813-5p, hsa-miR-4464, hsa-miR-935, hsa-miR-4652-3p, hsa-miR-4508, hsa-miR-514a-3p, hsa-miR-670-3p, hsa-miR-640, hsa-miR-4525,
hsa-miR-3941, hsa-miR-4789-5p, hsa-miR-5588-5p, hsa-miR-4685-3p, hsa-miR-4747-5p, hsa-miR-6791-5p, hsa-miR-6895-3p, hsa-miR-4644, hsa-miR-6722-3p, hsa-miR-1260a, hsa-miR-410-3p, hsa-miR-335-5p, hsa-miR-6499-3p, hsa-miR-5002-3p, hsa-miR-4632-5p, hsa-miR-1277-3p, hsa-miR-5591-5p, hsa-miR-429, hsa-miR-532-3p, hsa-miR-5010-5p, hsa-miR-548au-3p, hsa-miR-449a, hsa-miR-4668-5p, hsa-miR-548o-5p, hsa-miR-4676-3p,
hsa-miR-3148, hsa-miR-103a-3p, hsa-miR-450a-1-3p, hsa-miR-6743-5p, hsa-miR-6817-3p, hsa-miR-6855-5p, hsa-miR-6749-3p, hsa-miR-6741-3p, hsa-miR-548o-3p, hsa-miR-204-3p, hsa-miR-6818-3p, hsa-miR-3918, hsa-miR-3620-3p, hsa-miR-625-5p, hsa-miR-4743-3p, hsa-miR-888-5p, hsa-miR-6770-3p, hsa-miR-4799-3p, hsa-miR-548w, hsa-miR-5196-5p, hsa-miR-4687-3p, hsa-miR-373-5p, hsa-miR-5588-3p, hsa-miR-382-5p, hsa-miR-495-3p,
hsa-miR-518f-5p, hsa-miR-1323, hsa-miR-412-3p, hsa-miR-362-3p, hsa-miR-8079, hsa-miR-548c-5p, hsa-miR-1234-3p, hsa-miR-890, hsa-miR-449b-5p, hsa-miR-1260b, hsa-miR-548ap-3p, hsa-miR-4292, hsa-miR-192-3p, hsa-miR-423-3p, hsa-miR-4755-3p, hsa-miR-7843-5p, hsa-miR-1281, hsa-miR-3170, hsa-miR-4270, hsa-miR-6768-3p, hsa-miR-4441, hsa-miR-3128, hsa-miR-887-5p, hsa-miR-6132, hsa-miR-127-5p,
hsa-miR-650, hsa-miR-6879-5p, hsa-miR-548ab, hsa-miR-6501-5p, hsa-miR-6085, hsa-miR-3978, hsa-miR-5007-3p, hsa-miR-4753-5p, hsa-miR-4704-3p, hsa-miR-4666a-5p, hsa-miR-377-3p, hsa-miR-548ae-5p, hsa-miR-6814-5p, hsa-miR-4723-3p, hsa-miR-1207-5p, hsa-miR-769-3p, hsa-miR-185-5p, hsa-miR-10b-5p, hsa-miR-593-3p, hsa-miR-4732-5p, hsa-miR-627-3p, hsa-miR-6499-5p, hsa-miR-205-3p, hsa-miR-4469, hsa-miR-4433a-3p,
hsa-miR-7113-3p, hsa-miR-6890-5p, hsa-miR-6845-3p, hsa-miR-4436b-3p, hsa-miR-6805-3p, hsa-miR-3667-3p, hsa-miR-124-3p, hsa-miR-21-5p, hsa-miR-615-3p, hsa-miR-6824-5p, hsa-miR-4306, hsa-miR-548ad-5p, hsa-miR-642a-5p, hsa-miR-193b-5p, hsa-miR-1-3p, hsa-miR-921, hsa-miR-4763-3p, hsa-miR-6090, hsa-miR-6833-3p, hsa-miR-3940-3p, hsa-miR-125a-3p, hsa-miR-200c-3p, hsa-miR-526a-5p, hsa-miR-6086, hsa-miR-106b-5p,
hsa-miR-150-5p, hsa-miR-4462, hsa-miR-186-3p, hsa-miR-6819-3p, hsa-miR-141-5p, hsa-miR-1275, hsa-miR-764, hsa-miR-6754-5p, hsa-miR-3612, hsa-miR-1245a, hsa-miR-518d-5p, hsa-miR-657, hsa-miR-4720-5p
